KIAA1549
Homo sapiens, Enrichr library Enrichr Submissions TF-Gene Coocurrence

Set type: genes that most often occur with a transcription factor in gene lists submitted by users
Resource: http://amp.pharm.mssm.edu/Enrichr

Genes (299):
CREB5, SPRY4, LIMCH1, TGFBR2, LONRF2, BCL11A, THBS1, FBN1, EPB41L1, KLF7, SH3PXD2A, CELSR2, SLC39A10, RPS6KA2, LSAMP, MKI67, DOCK4, CDK6, KALRN, IGF2BP3, STOX2, ITGB8, SEMA3A, DCLK1, HOOK1,
PPM1H, ETV5, F3, VCAN, EGFR, PCLO, CD44, DNMT3A, LRIG1, TANC2, PSD3, HSPG2, SYNE2, CCN2, ZNF462, PCDHB16, FRY, GLI3, HOOK2, SORBS2, GSE1, GDF15, NRP2, COL12A1, RNF213,
CHEK2, LRP8, ARHGAP26, DPYSL3, NDRG1, NOL4L, FYN, EFNB2, FHOD3, SYNJ2, ATP9A, TRAF3, GRB10, FN1, MAML3, CDH11, NFIA, GPI, SESTD1, MEX3A, JARID2, PLXNA2, CADM1, MAP2, NFIB,
IRS1, TNFRSF21, HEG1, TRIM2, TNC, NRXN3, FREM2, NT5E, NCAM1, JAG1, ENC1, CCND1, SOX4, KCNMA1, POLR1G, ABCB1, CBX5, SBK1, TENM4, PLCB4, LRP6, ATP1B1, SLC7A5, EPHA4, KIF1B,
IRS2, SPTBN1, SEMA6A, BACH2, CEMIP, EGR1, DUSP4, ARHGAP32, PBX1, ZFHX3, PODXL, FZD9, CCND2, SATB1, LPP, MYH10, SERPINE2, ITPR1, ABLIM1, ZNF704, TEAD1, SCD, ANK2, NAV2, STC2,
TGFB2, SYNE1, IGFBP5, BCAT1, AUTS2, PDE4D, SERPINB8, MYO10, ATXN1, NF1, ROBO1, SOX9, PLEKHA6, ASAP2, SLC6A6, JUN, SRGAP3, MTUS1, ITGA6, ATP11A, SHANK2, PHLDA1, DDR2, ATP2B4, IGSF3,
ARHGAP42, MAP7, PTP4A3, DIP2C, LIFR, ETV1, BCL9, PRG2, PKN1, NEDD9, VSIG2, ZEB1, LMO7, PTPRS, FBN2, NETO2, SETBP1, ARNT2, MSI2, PXDN, NEDD4L, HIPK2, AFF3, AHNAK, PTPRF,
MACF1, MET, NOTCH1, ST3GAL1, ARID5B, ADGRL1, IGF1R, AURKB, CHD7, TRPS1, AGO2, HMGA2, FAT4, MAP4K4, BHLHE40, RAB3B, PLXNA4, VEGFA, PTPRD, ABCA1, NCOR2, COL5A1, MICAL2, CELSR1, NAV1,
SLC22A23, CDKN1A, SIPA1L2, FARP1, PPP1R9A, TGM2, LTBP1, NRIP1, VLDLR, NCOA3, DST, PDE4DIP, ADCY1, ENAH, ETV4, PIK3R1, OBSCN, SRGAP1, PMEPA1, FGFR1, MYO5A, MYLK, ITM2C, ELOVL6, ANK3,
ARL4C, DUSP6, PRKCSH, HHAT, PRKCA, KLF12, KIAA1217, TCF4, AKAP12, SGK1, CENPF, DPYSL2, ZMIZ1, PIGU, SORL1, LDLR, FRAS1, SVIL, SOX5, SMIM29, HIP1, NFE2L3, FAT1, EPHB2, COL1A1,
FAT3, DLC1, MCF2L, KMT2A, TNS3, PDPK1, MAGI1, NBEA, CACNA1A, LCOR, MLLT3, FLNB, TNIK, MLF2, NRP1, SORT1, FANCA, ARFGEF3, KIF21B, RIPOR2, CDH2, DDAH1, LGALS12, CHD6, PEG10,
ITGA2, SLC7A11, SDK1, PGM2L1, NEURL1, SPOCK1, ARID1B, MAP1B, ZNF608, NTRK2, TET3, KMT2C, SESN3, KIF26B, TRIO, MELTF, PDZD2, CXCL10, HOOK3, LPAR1, PIK3C2B, TNRC6B, PTCH1, NRCAM
